Organism: Homo sapiens
Source: Harmonizome dataset Pathway Commons Protein-Protein Interactions
Set type: interacting protein
Association: protein-protein associations from low-throughput or high-throughput protein-protein interaction data
Measurement: association by data aggregation

Genes (730):
NAAA, FBRSL1, OSBPL11, WASHC5, CDK4, STEAP3, SNX6, PITPNA, GTPBP1, PCTP, COG3, NSF, ARFRP1, IRF9, PLK1, KMT2A, CLPB, ZWILCH, PPP5C, PLIN3, ZNF33A, SKIC2, SUMO2, RAB5A, SEC31A,
SNF8, SNW1, EFCAB14, AGO1, EIF2AK2, BCAS2, VPS35, EXOC1, CEP78, COIL, CNTRL, PRKACA, CIB1, ARHGAP8, WASHC4, EXOC7, RPL3, PHLDA3, RHEB, MAPK1, RANGAP1, JAK1, ARHGEF26, COPB2, SYNE2,
CHORDC1, URGCP, SRRM1, PSAP, GNAQ, MAPK3, CCP110, CCNL2, DEK, IST1, STARD7, SDAD1, HLA-B, HAX1, TLN1, VPS25, STX12, NKIRAS2, TAGLN2, HSPA5, TTI1, XPOT, EXOC3, PDCD4, ITPK1,
LAMP2, SIK3, SGK3, SMAD2, TBC1D10B, RPS6KA3, ATP6V1B2, URI1, SNX27, CEP63, AKAP9, WLS, FIG4, NF2, ERBB3, TBC1D1, TCOF1, CALM1, SEL1L, ARHGAP1, ERGIC2, GADD45A, LRBA, NUDC, TAOK1,
CHUK, PRPF19, SFT2D2, SCARB2, PPM1B, RING1, CUX1, GOSR1, AHSA1, PSPC1, TRAPPC4, U2AF2, SEC22B, ARAP3, ARHGEF1, SCAMP1, DOCK9, STAT5A, DGKQ, SMURF2, IKBKG, PICK1, CEP41, GM2A, MCM2,
PLEKHA1, STX4, GADD45GIP1, HSP90AA1, ERBIN, PTGES3, HAUS3, RBX1, YTHDF2, GALC, AP2A1, ADRM1, SAP18, PRPF8, SEPTIN9, TAP1, RPS6KA5, HAGHL, TSG101, NEDD1, CLASP1, POLR2E, EFTUD2, RAB35, SH3GLB1,
KLC2, OSBPL3, CDC42SE2, GOLT1B, YKT6, RMND1, SNRNP200, RAB13, PTPN1, ARHGEF10L, ARFGEF1, PTP4A1, SEPTIN7, TRAPPC3, PRMT1, ATP6V1A, EXOC8, PHLDA2, HSPA1B, PRKAG1, CPLX1, MVB12A, WDR5, GRTP1, HIP1,
BLOC1S2, ZNF510, EPB41L5, DYNLRB1, DYNC1LI1, ELMO3, VPS51, SEPTIN2, PRR14L, MASP1, TBC1D4, CLASP2, CEP250, PSEN1, SNX8, TNFAIP8, PDCD2, NRAS, STK39, CEP135, SNX7, EXOC2, RAB11FIP5, SNAP23, UPF1,
CLK3, ZNF460, MYOF, DOP1B, ARL6IP1, SH2D3A, DCAF7, STAT6, SEC61B, STOML2, RIC8A, NUP98, PIK3R4, ARCN1, SEC61G, DNM1L, VAMP3, RHOT2, CASP3, B4GALT1, RAP1A, KHDRBS1, FGD4, RPS2, NINL,
DNAJB1, SYK, CHD8, TBC1D9B, YWHAG, COPB1, FER, KIF11, SMC3, RHOF, HTT, MAP2K2, FKBPL, NAGLU, ERLIN2, CLN5, GPRC5A, DYNLL1, CISD2, ZW10, FNBP1L, ATP6V1C2, OSBP, LEMD3, ARL8B,
KLC4, AP2B1, CEP164, GLMN, NAPA, SEPTIN8, SNAP29, SIGMAR1, RPS6KA6, STAM, AP3D1, RAB2A, CDK9, RRAS, ZNF267, CDK5RAP2, RANBP1, WWP2, MAPKAPK2, PIP4K2B, CSNK2A2, FKBP4, NKAPD1, NF1, UNC45A,
HAUS2, GAPVD1, ARK2N, PCM1, CEP97, ARL15, EXOC6, RAP2B, SNX4, SCRIB, RAC1, PLA2G4A, PAK1, ATR, PCGF5, RAB20, RUFY1, CCNL1, CDC5L, PSMD1, RHOT1, ATXN2L, FLII, NIBAN2, PYGL,
GNA11, MAPK13, TUBGCP2, BUB3, TUBB, HOOK2, DNAJB6, NEK2, EHD4, STX7, RAE1, GDI2, SNX12, TUBG1, UBC, ARHGAP18, PLCE1, SQSTM1, SNX17, ATP6V1D, RINT1, PTK2B, CDC42BPG, SEC61A1, FGD3,
ZNF687, PTPN9, REPS1, AP2A2, SNX1, LAMP1, BCAP31, LYN, CETN2, CSNK2A1, DDR1, PIK3R1, RABL2A, GOLGA7, RNF111, CASK, SKP1, AURKB, PRKAA1, SHD, RSU1, KLC1, ARAF, LSG1, NR3C1,
STAT5B, RNF2, RAB1B, PGAM5, SCAMP3, CKAP5, ARHGEF2, MYLK2, DNAJC7, SPC25, PTK2, NEU1, SYNJ2BP, ARF6, CALD1, RAB43, RPS6KA4, MCMBP, DCTN1, WDFY3, TUBA1A, SH3GLB2, EGLN1, SACK1G, NOP58,
SNX9, NHERF2, GSK3B, CDC23, CSNK1D, TOMM34, BIN1, CPAP, VPS28, GOPC, VPS37B, MVP, STX3, OPA1, TSC1, PAFAH1B1, SMC1A, RAB25, PCNT, AP3M1, DTNBP1, PCYOX1, PLK4, CEP43, EXOC5,
CHP1, YY1, ZFPL1, ANKMY2, STXBP3, IRS1, STAT1, APPL2, CEP57, HSP90AB1, RAB5B, PIN1, SNTB2, HADHA, HIP1R, OXSR1, ATP6V1E1, PPT1, STXBP2, ROCK1, STX18, TUBA4A, MOB1B, CASP1, GBA1,
BCR, RAP1GDS1, TMED1, CDK1, USO1, SNX14, CAB39, NRP1, TXLNA, PIP4K2C, USP19, PDS5B, EIF3B, CDIPT, SCYL1, GBF1, ANAPC7, SLC30A9, EXPH5, RHOA, LANCL1, C1orf116, SDF4, PPP2R2A, A2M,
PIP4K2A, STK38, VRK1, BAG2, YWHAE, RHOG, PDZD8, CCDC59, LIN7C, BAIAP2, NKAP, YAF2, DDX5, SNX5, EGFR, YIF1A, TAOK3, VPS26A, FKBP5, RPL4, NUDCD3, XPO7, RALB, SUGT1, KPNA2,
VAC14, PTPN6, CDC42, EPHB2, RRP1B, KIFBP, WASH2P, CDK5, IKBKB, MAPRE1, ANXA6, LRRC40, NAPG, EIF3J, STUB1, RAF1, TTC4, VAV2, MCM4, ERGIC1, KAT7, MAPK8, CSNK1A1, SMAD4, TCP1,
CDC42BPB, BRD2, EXOC4, TEDC1, ZNF875, PACSIN2, BNIP1, ABL2, ACSF2, PPP1CA, DCTN3, PPP2R1B, SH3BP1, MAP2K3, ATP6V0C, PABPC1, CACYBP, TUBB4B, ARHGAP17, ANXA9, ABR, ARHGEF7, DOCK1, AP2M1, PPP2R1A,
TARS2, FBRS, EIF3F, ILK, MYO6, RAB8A, RRAS2, VPS11, RIN1, SACK1H, PMF1, VPS16, ERBB2, BLOC1S1, CTTN, DDX17, YWHAQ, SMC4, SDC2, VPS52, SEPTIN10, CEP192, RPAP3, PJA1, ACAP2,
RAB21, TRAPPC5, CDK11B, TM9SF1, PNN, CNOT6, DUSP3, ZC3H18, GPATCH2, GTPBP4, CEP152, NEK9, HOOK1, OSBPL8, RADX, NEK6, CALR, NOLC1, PRRC2C, UNC93B1, NDE1, VPS39, COPZ1, SCFD2, ALMS1,
AGO2, PPID, RYBP, CEP76, SDCCAG8, HAUS1, ATG3, SAP30BP, HGS, USP9X, SQOR, SNX15, TELO2, TUBB4A, RNPS1, TGFBRAP1, THRAP3, TJP2, AP3S1, MON2, RAB9A, PLEK2, USP7, DIAPH1, SH3GL2,
CEP72, LRCH1, PRKAR2A, AGK, SNAPIN, DYNC1H1, SRSF7, TAB1, CEP290, MAPK14, VPS29, PLRG1, ZFP14, MAP2K4, CDC37, NCSTN, WDFY1, GOSR2, VASP, PLEKHF2, DYNC1LI2, LAMTOR3, PRKDC, PRKAB1, OFD1,
RB1, RAB18, SLC25A12, SELENBP1, VPS18, VPS33B, CHMP6, ECSIT, VPS45, CTSA, COG4, VTA1, XPO4, TTC19, COG5, RPS6KA1, HNRNPM, MTOR, AP1S1, VAPB, SNX3, RAB3GAP2, SEPTIN11, RBM25, RAB7A,
ITGB4, CEP70, CLTA, ATP6V1H, FERMT1, VPS36, EHD1, TAB2, VAPA, DNAJA2, GPC4, SMAD3, KNTC1, CSNK1E, CLCN7, KIF5B, SNX13, HIRIP3, MAP1S, RAB1A, RALA, DHX8, AP3B1, KPNB1, SCAMP2,
TFIP11, PDS5A, VPS33A, MAD2L1, TBC1D17, CDC37L1, GOLIM4, CHEK1, TRIM28, HSPA8, ZFYVE9, ODF2, SCAMP4, CSNK2B, CCDC117, ABI1, TTC9C, SMYD3, USE1, GOLPH3L, PCGF3, TBC1D15, SOX2, NCAPG, TNK1,
SSNA1, GOLPH3, EPB41L2, PITPNM1, DYNC1I2, TAP2, MOSPD2, ARL2, ANKFY1, COPE, AUTS2, STX17, HADHB, STAT3, CASP8, PRPF40A, DYRK1A, ACTR1A, BLOC1S4, AIP, SACM1L, DCTN2, PRKAR2B, ARFGEF2, PNPLA2,
SNX2, DOCK5, ARL5A, CDKN2A, STX5

Gene list: CDK11A
cyclin-dependent kinase 11A. This gene encodes a member of the p34Cdc2 protein kinase family. p34Cdc2 kinase family members are known to be essential for eukaryotic cell cycle control. This gene is in close proximity to CDC2L1, a nearly identical gene in the same chromosomal region. The gene loci including this gene, CDC2L1, as well as metalloprotease MMP21/22, consist of two identical, tandemly linked genomic regions, which are thought to be a part of the larger region that has been duplicated. This gene and CDC2L1 were shown to be deleted or altered frequently in neuroblastoma with amplified MYCN genes. The protein kinase encoded by this gene could be cleaved by caspases and was demonstrated to play roles in cell apoptosis. Many transcript variants encoding several different isoforms have been found for this gene, but the full-length nature of only two have been determined so far. [provided by RefSeq, Jul 2008] (NCBI Entrez Gene Database, 728642)
Link: http://www.ncbi.nlm.nih.gov/gene/728642
